microRNA set: L-glutamine transmembrane transporter activity (GO:0015186)
Species: Mus musculus
Database: miEAA, GO Annotations indirect mature

microRNAs (15):
mmu-miR-1195 mmu-miR-124-3p mmu-miR-15a-5p mmu-miR-181a-5p mmu-miR-1949 mmu-miR-26a-5p mmu-miR-3089-5p mmu-miR-34b-5p mmu-miR-425-5p mmu-miR-489-3p mmu-miR-5135 mmu-miR-7b-5p mmu-miR-804 mmu-miR-878-3p mmu-miR-9-5p
